# autoimmune optic neuritis

Organism: Homo sapiens
Source: Alliance of Genome Resources disease annotations
Evidence codes: IEP expression pattern

An autoimmune disease of peripheral nervous system that is located in the neuron projection bundle connecting eye with brain.

Associated genes (1):
- NEFH (neurofilament heavy chain): marker, IEP PMID:23316360

Identifier: DOID:0040089
Parent terms: is a autoimmune disease of peripheral nervous system; is a optic neuritis
